Peptidyl arginine deiminase type III (PADI3)
Therapeutic Target Database, literature-reported target

Gene: PADI3
Synonyms: Protein-arginine deiminase type-3; Protein-arginine deiminase type III; Peptidylarginine deiminase III; PDI3; PAD3
EC number: EC 3.5.3.15
Function: Catalyzes the deimination of arginine residues of proteins.

Drugs by highest clinical status
Investigative: PMID24440480C3 (inhibitor); streptonigrin (inhibitor); PMID25742366C14b (inhibitor); Cl-amidine (inhibitor)
